GeneRIF Biological Term Annotations
Organism: Homo sapiens
Source: Harmonizome
Statements describing functions of genes distilled from biomedical publications

cyp2a62a7: CYP2A6, CYP2A7, CYP2E1
xactivated: APOA5, HNF1A, NR1H4, SCARB1
setd1b: CXXC1, DNMT1, MRTFA, RBM15, SETD1B
  SET domain containing 1B. SET1B is a component of a histone methyltransferase complex that produces trimethylated histone H3 at Lys4 (Lee et al., 2007 [PubMed 17355966]).[supplied by OMIM, Mar 2008] (NCBI Entrez Gene Database, 23067)
d158: ACP5, ITGB3
p21waf1related: CDKN1A, FAS
ack: EGFR, NEDD4, TNK2
jaml: JAML, ITGA4, ITGB1
mast1: MAST1, MAST2
  microtubule associated serine/threonine kinase 1.  (NCBI Entrez Gene Database, 22983)
ift81: IFT74, IFT81
  intraflagellar transport 81.  (NCBI Entrez Gene Database, 28981)
hmgn5: HMGN5, TMPO
  high mobility group nucleosome binding domain 5. This gene encodes a nuclear protein with similarities to the high mobility group proteins, HMG14 and HMG17, which suggests that this protein may function as a nucleosomal binding and transcriptional activating protein. [provided by RefSeq, Sep 2009] (NCBI Entrez Gene Database, 79366)
cytokineassociated: CISH, F3, NR1H4, SERPINE1
xlp: SH2D1A, XIAP
sld5: CDC45, GINS4
tfpt: PRPF31, TFPT, TP53
  TCF3 (E2A) fusion partner (in childhood Leukemia).  (NCBI Entrez Gene Database, 29844)
tie2r849w: IRF1, MAPK8, STAT1, TEK
aff1: AFF1, ELOC
  AF4/FMR2 family, member 1.  (NCBI Entrez Gene Database, 4299)
xbaig: ESR1, SLC2A1
kataninp80p60mediated: KATNA1, KATNB1, LZTS2
pdcl3: KDR, PDCL3
  phosducin-like 3. This gene encodes a member of the phosducin-like protein family and is a putative modulator of heterotrimeric G proteins. The protein shares extensive amino acid sequence homology with phosducin. Members of the phosducin-like protein family have been shown to bind to the beta-gamma subunits of G proteins. [provided by RefSeq, Jul 2008] (NCBI Entrez Gene Database, 79031)
xre: KLF6, UGT1A1
blt1giopi3kerk: CCL27, TNF
ferritins: FTL, FTMT
claustrum: GNG2, NTNG2
  The one of the four basal ganglia in each cerebral hemisphere that consists of a thin lamina of gray matter between the lentiform nucleus and the insula. (BRENDA Tissue and Enzyme Source Ontology, BTO_0004292)
sftpd: CD46, ELANE, IL1R1, SFTPC, SFTPD
  surfactant protein D.  (NCBI Entrez Gene Database, 6441)
cytokeratin19: KRT19, LGALS3, NCAM1, NEWENTRY
procentriole: CPAP, CEP152, CEP63, SASS6, STIL
dyt6: THAP1, TOR1A
tfregulated: F2R, F2RL1, F3
arl15: ARL15, CDH13
  ADP-ribosylation factor-like 15.  (NCBI Entrez Gene Database, 54622)
larp4: LARP4, PABPC1
  La ribonucleoprotein domain family, member 4.  (NCBI Entrez Gene Database, 113251)
